Disease: lymphoproliferative syndrome
Species: Homo sapiens
Database: Alliance of Genome Resources disease annotations
Description: A primary immunodeficiency disease characterized by immune dysregulation typically after viral infection, usually associated with Epstein-Barr viral infection.
Identifier: DOID:0060704
Synonyms: combined immunodeficiency due to ITK deficiency; Duncan's syndrome; Duncan disease; EBVS; Epstein Barr Virus Induced Lymphoproliferative Disease In Males; Epstein Barr Virus Infection, Familial Fatal
Parent terms: is a primary immunodeficiency disease; is a lymphatic system disease; is a Immunoproliferative Disorders
Child terms with annotated genes: lymphoma (276); X-linked lymphoproliferative syndrome 1 (1); X-linked lymphoproliferative syndrome 2 (1); lymphoproliferative syndrome 1 (1); lymphoproliferative syndrome 2 (1); lymphoplasmacytic lymphoma (7); X-linked immunodeficiency with magnesium defect, Epstein-Barr virus infection, and neoplasia (1); Castleman disease (1); sarcoidosis (61); agammaglobulinemia (39); plasmacytoma (2); autoimmune lymphoproliferative syndrome (7); infectious mononucleosis (8); Granuloma (8); Lymphangiomyoma (14); multiple myeloma (93)
Further genes annotated only to more specific terms: 374
Evidence codes: IAGP association of genotype and phenotype; IDA direct assay; IEA electronic annotation; IEP expression pattern

Associated genes (14):
- IL18 (interleukin 18): marker, IEP PMID:20472718
- TAP2 (transporter 2, ATP binding cassette subfamily B member): implicated, IAGP PMID:10560675
- NCR1 (natural cytotoxicity triggering receptor 1): marker, IEP PMID:22105417
- B2M (beta-2-microglobulin): marker, IEP PMID:9067691
- KIR3DS1 (killer cell immunoglobulin like receptor, three Ig domains and short cytoplasmic tail 1): implicated, IAGP PMID:25700262
- SLC11A1 (solute carrier family 11 member 1): implicated, IAGP PMID:16734634
- MIF (macrophage migration inhibitory factor): marker via orthology, IEA based on Mif (Rno)
- PRF1 (perforin 1): implicated, IAGP PMID:20019066
- STAT3 (signal transducer and activator of transcription 3): implicated, IAGP PMID:22859607; IDA PMID:18700251
- FAS (Fas cell surface death receptor): implicated, IAGP PMID:7539157
- CD70 (CD70 molecule): implicated, IAGP
- IL4 (interleukin 4): implicated via orthology, IEA based on Il4 (Rno)
- KLRK1 (killer cell lectin like receptor K1): marker, IEP PMID:22105417
- CMA1 (chymase 1): marker via orthology, IEA based on Cma1 (Rno)
